# regulation of lipid transport

Organism: Drosophila melanogaster
Source: Gene Ontology annotations
Aspect: biological process
Evidence codes: IMP mutant phenotype; ISS sequence or structural similarity

Any process that modulates the frequency, rate or extent of the directed movement of lipids into, out of or within a cell, or between cells, by means of some agent such as a transporter or pore.

Genes annotated directly (2):
- lilli (lilliputian): involved in, IMP PMID:11171404
- LRP1 (LDL receptor protein 1): involved in, ISS

Further genes annotated to more specific terms (5):
- Itpr (Inositol 1,4,5,-trisphosphate receptor)
- LpR2 (Lipophorin receptor 2)
- Apoltp (Apolipoprotein lipid transfer particle)
- dco (discs overgrown)
- Npc1a (Niemann-Pick type C-1a)

Identifier: GO:0032368
Parent terms: is a regulation of transport; is a regulation of lipid localization
Regulates: regulates lipid transport
Child terms with annotated genes: positive regulation of lipid transport (4); regulation of sterol transport (2); regulation of steroid hormone secretion (2)
